Organism: Homo sapiens
Source: ChEA3 tissue library, cervix
Content: genes co-expressed with the factor in samples of this tissue

Co-expressed genes (300):
SAXO2, MT3, OBI1, METTL21EP, RPS10P2, RP11-275F13.3, RPS10P14, CEP164P1, PTMAP4, DRC7, RPL13AP6, APOB, RP11-330M2.4, RP5-867C24.1, IL21R, AC000095.12, ATP1A2, ZNF44, MYLK4, RP11-74C1.2, PIGBOS1, AGAP7P, ZNF559-ZNF177, AC007272.3, RP11-529H20.3,
SCN7A, AC093642.5, RP11-506B6.7, RP11-296A18.5, ICA1, AL078584.1, PARM1, FAM107A, ADGRE1, SCNN1G, TMEM191C, SERTAD4BP, BAGE2, RP11-264F23.1, RP11-756A22.7, TPRG1, PLD5, TRGV8, EXO5, RP11-111F5.5, ACMSD, TAL1, FLVCR2, RP1-34B20.4, HRH2,
RASSF4, RPLP0P6, FAM182B, PLEKHO1, RPS10P28, RP11-6L6.2, PRR34, ZNF613, ZNF728, AC007365.4, ADH1B, AC007969.5, TUBAP2, CDC40, RPS9P1, COX20P1, CCDC162P, RP11-80I15.1, FRRS1L, LRRK2, RPL17P25, KCNN3, CTD-2510F5.6, APBA1, AP000343.1,
ZCCHC17, ASB15, HERC2P4, RNF175, ZNF534, FAM153B, RP11-757G14.3, C10orf143, RPL7P12, RPS17P13, RPL21P133, HMGB1P29, PTMAP5, RP11-32B5.1, ZNF723, AP000641.1, RP11-478B9.2, RP11-478H16.1, RP11-235D19.2, RP11-781E19.1, NRBF2P1, TERF1P1, ZNF117, RPL35AP19, RPS23P3,
RP11-310A13.2, TERF1P3, TERF1P4, RP11-288G3.3, CYTL1, CTD-2651B20.2, UBE3AP2, RP11-696L21.2, RP11-112N19.1, CHORDC2P, TRAV27, RP11-297B17.2, HMGB2P1, RP1-228H13.2, RPL21P12, RP11-51L5.2, HNRNPCP8, RP1-313L4.4, ARPC3P2, ANG, RP11-701I24.1, RPS3AP4, RP11-543B16.1, DNAAF4, RP11-366M4.1,
RP11-7G12.1, FAM120A2P, RP11-69M1.3, AC093166.1, RPS3AP35, YWHAZP2, FCGR1CP, RP11-147K6.1, RPL13P2, UBA52P3, RPL21P17, HMGN2P6, VENTX, AC013429.4, CTD-2370N5.3, RPL5P5, TLX1, RP11-864J10.2, RPL35AP26, RPL34P6, RP11-333A23.2, RPL26P35, HSPD1P5, RP11-395C3.1, RP13-383K5.4,
RPL10L, NPM1P21, RPS8P10, RPS15AP1, NPM1P12, CHMP4A, RP11-1109M24.13, LINC01347, MTATP8P1, ROCK1, U47924.6, RPL7AP58, RP11-983G14.3, RPLP1P13, RPL8P2, AC241377.1, NDUFB5P1, YWHAZP5, CLDN16, DET1, TRIM63, FBXO25, SLC7A13, AC093107.7, CENPCP1,
RP11-295P9.13, RP5-1107A17.2, RPL19P20, AP000568.2, RP11-52B19.10, NCKAP1L, RPL37P23, RP11-62E14.2, RBP7, ZNF564, RP11-311P8.2, RHOXF2, FABP5, AAMDC, SYT13, RP11-291L22.9, AC074117.13, RPS15P5, MERTK, RNASE1, RPS19P1, RPL13AP3, RP11-729L2.2, SNX29P1, GHRL,
GABRA1, FRG1HP, ZNF790, RP11-668G10.2, AGAP9, FRG2B, CUBN, RHBDL2, AP1B1P1, THUMPD2, SPECC1L-ADORA2A, SMIM31, ZNF846, RPL23AP87, RPS4Y1, TPM3P7, TIE1, RPL23AP53, NANOGNB, FES, RP11-104G3.2, SENP8, RPS6P16, RP11-52B19.1, SLC67A1-AS,
RPL12P16, CAPN5, ARHGAP10, XKR5, CBLN2, APCDD1, GPR26, RP11-39C10.1, ELOA, KRABD1, TREX2, MEF2C, CHRDL1, HLA-DQB1, PON1, APH1B, RP11-163E9.2, RPL30P5, PPIAL4F, DDX25, CYP17A1, AC092798.2, CHST6, RP11-120J4.1, TIRAP,
HSPD1P1, TERF1, ADAM29, RPL4P3, PIPSL, C16orf95, ACOX3, RP11-229A12.2, ADIPOQ, PTMAP2, DCST1, CPED1, RP4-641G12.4, RP11-347H15.5, PKD2L2, RP11-157L10.1, RPL21P129, RP11-368J21.3, HLA-DPB2, RPS24P6, RP1-283E3.4, RP11-389O22.4, FAM110A, RP1-37E16.12, NPM1P22,
TMEM256-PLSCR3, KRT18P59, DEGS2, SLC8A1, RPL34P31, H3C6, C19orf38, MYL6P1, C15orf61, TERF1P5, SMDT1, CBR3, RPL35AP35, RP1-140K8.2, SLC25A51, RNF111, SBSPON, ASRGL1, TIMM9, ARMCX4, FMO1, SPINK2, RP11-629B11.4, RP11-591L14.1, TTC5

Transcription factor: ZNF816 (zinc finger protein 816)
